Organism: Gallus gallus
Source: Gene Ontology annotations
Aspect: biological process
Evidence codes: IEA electronic annotation

Genes annotated directly (3):
- CNOT1 (CCR4-NOT transcription complex subunit 1): involved in, IEA
- PAN3 (poly(A) specific ribonuclease subunit PAN3): involved in, IEA
- PAN2 (PAN2 poly(A) specific ribonuclease subunit): involved in, IEA

GO term: positive regulation of cytoplasmic mRNA processing body assembly
Any process that increases the rate, frequency, or extent of the aggregation, arrangement and bonding together of proteins and RNA molecules to form a cytoplasmic mRNA processing body.
Identifier: GO:0010606
Parent terms: is a regulation of cytoplasmic mRNA processing body assembly; is a positive regulation of organelle assembly
Regulates: positively regulates P-body assembly
